# Insulin-like Growth Factor Receptor Signaling Pathway (GO:0048009)

Organism: Homo sapiens
Source: Enrichr library GO Biological Process 2026
Set type: genes annotated to a Gene Ontology biological process
Resource: http://www.geneontology.org/

Genes (12):
- GIGYF1 (GRB10 interacting GYF protein 1)
- PLCB1 (phospholipase C beta 1)
- PIK3R1 (phosphoinositide-3-kinase regulatory subunit 1)
- IRS2 (insulin receptor substrate 2)
- GIGYF2 (GRB10 interacting GYF protein 2)
- IGF1R (insulin like growth factor 1 receptor)
- IRS1 (insulin receptor substrate 1)
- IRS4 (insulin receptor substrate 4)
- EIF2AK3 (eukaryotic translation initiation factor 2 alpha kinase 3)
- GHR (growth hormone receptor)
- IGF1 (insulin like growth factor 1)
- AKT1 (AKT serine/threonine kinase 1)
